# hydrolase activity acting on glycosyl bonds

Organism: Homo sapiens
Source: miEAA, miRPathDB GO Molecular function mature

microRNAs (2):
hsa-miR-125b-5p hsa-miR-191-5p
